KEA 2015
Organism: Homo sapiens
Source: Enrichr
Each entry lists substrates of a kinase.

CDK11B: EIF3F
CDC42BPG: SFN
MAP3K9: MAP2K1, MAP3K9
STK24: PPP1R14C, STK24, STK38L
FGFR2: PTEN, PLCG1, FGFR2
